Set: Gastrointestinal stromal tumor ORPHA:44890
Species: Homo sapiens
Database: Enrichr library Orphanet Augmented 2021
Set type: genes associated with a disease
Resource: http://www.orphadata.org/

Genes (105):
KIT, PEBP1, GRHPR, ACO1, MGST3, PDHA1, VDAC2, LMOD1, SUCLG1, SUCLA2, PEX19, PCCB, PKDCC, GOT2, ATP5PO, HIBADH, MYL3, PPIC, USP2, CXCL12, HADH, COL14A1, SAMM50, UQCRQ, ACO2,
MPC2, PRDX3, NDUFS4, ATP5F1C, MDH2, CMBL, COX5B, SDHD, NDUFB5, SLC25A4, NDUFA8, ATP5MC3, UQCRC1, ALDH9A1, GHITM, MMUT, PTH1R, ATP5F1B, SELENOP, IMMT, RASL12, MFAP4, FH, SDHB, UQCRC2,
SH3BGR, RIDA, DLD, ATPAF1, GOT1, DPT, MTX2, PCYOX1, DDX1, NDUFB9, NDUFV1, PDGFRA, COPS7A, RGS5, ADH5, LUM, ATP5PF, MDH1, NDUFS1, NDUFS3, C1R, PHYH, ATP5PD, PDHB, MTCH2,
NDUFAB1, SDHA, MOCS2, UQCRFS1, ACAT1, ISLR, MRPL15, VDAC3, ETFDH, SDHC, CRYAB, SCP2, BDH2, TMEM14C, LTAP1, PMP22, MFN2, ARL1, HADHA, COQ9, HADHB, NDUFA10, SYPL2, HIGD1A, COXFA4,
ECHS1, ACADM, NDUFS2, ASS1, KCNJ8
